Organism: Drosophila melanogaster
Source: Alliance of Genome Resources disease annotations
Evidence codes: IEA electronic annotation

Associated genes (1):
- Coq4 (Coenzyme Q4): implicated via orthology, IEA based on COQ4 (Hsa)

Disease: primary coenzyme Q10 deficiency 7
A primary coenzyme Q10 deficiency that has material basis in an autosomal recessive mutation of the COQ4 gene on chromosome 9q34.11.
Identifier: DOID:0070244
Synonyms: COQ10D7; COQ4-related neonatal encephalomyopathy; neonatal encephalomyopathy-cardiomyopathy-respiratory distress syndrome
Parent terms: is a coenzyme Q10 deficiency disease
